# mmu-miR-713

Organism: Mus musculus
Source: Enrichr library miRTarBase 2017
Set type: experimentally supported targets of a microRNA
Resource: http://mirtarbase.mbc.nctu.edu.tw/

Genes (21):
- Alkbh5 (alkB homolog 5, RNA demethylase)
- Sod2 (superoxide dismutase 2, mitochondrial)
- Neu3 (neuraminidase 3)
- Cd300a (CD300A molecule)
- Xpo7 (exportin 7)
- Trpm3 (transient receptor potential cation channel, subfamily M, member 3)
- Gask1b (golgi associated kinase 1B)
- Slc1a7 (solute carrier family 1 (glutamate transporter), member 7)
- Mllt11 (myeloid/lymphoid or mixed-lineage leukemia; translocated to, 11)
- Vav1 (vav guanine nucleotide exchange factor 1)
- Rbm41 (RNA binding motif protein 41)
- Tspyl5 (testis-specific protein, Y-encoded-like 5)
- Slc25a5 (solute carrier family 25 (mitochondrial carrier, adenine nucleotide translocator), member 5)
- Lrp4 (low density lipoprotein receptor-related protein 4)
- Tyr (tyrosinase)
- Fam161b (family with sequence similarity 161, member B)
- Matcap1 (microtubule associated tyrosine carboxypeptidase 1)
- Tmem69 (transmembrane protein 69)
- Tmem184c (transmembrane protein 184C)
- Lifr (LIF receptor alpha)
- Brip1 (BRCA1 interacting protein C-terminal helicase 1)
